Organism: Homo sapiens
Source: miEAA, GO Annotations indirect mature

microRNAs (1):
hsa-miR-335-5p

microRNA set: heparin catabolic process (GO:0030211)
